# hepatitis B

Organism: Homo sapiens
Source: DISEASES (Jensen lab), experiments channel; confidence from 1 to 5

A viral hepatitis that results in inflammation located in liver, has material basis in Hepatitis B virus (Orthohepadnavirus hominoidei), which is transmitted by sexual contact, blood transfusions, or fomites like needles or syringes. The infection has symptom fever, fatigue, loss of appetite, nausea, vomiting, abdominal pain, clay-colored bowel movements, joint pain, and jaundice.

Genes annotated directly: confidence 2, TIGA (63):
PSORS1C2 NOTCH4 CYP21A2 PPT2 C6orf15 POU5F1 HLA-DPA1 PSORS1C1 COL11A2 NCOA5 HLA-DMA C2 HLA-DQA1 YPEL1 SLC44A4 DXO FKBPL UBE2L3 HLA-DOB HLA-DQA2 EGFL8 HSPA1B TSBP1 CD40 PBX2
RNF5 HSPA1L CDH22 CCHCR1 AGER CFB TCF19 SDF2L1 PSMB8 HLA-DOA NEU1 TAP1 GPSM3 SKIC2 BRD2 HSPA1A PSMB9 AGPAT1 YDJC ZBTB12 C4A TNXB LSM2 CCDC116 EHMT2
ATF6B SLC12A5 C4B PPIL2 HLA-DMB HLA-DPB1 VARS1 NELFE HLA-DQB2 PRRT1 WHR1 RIMBP3C TAP2

Genes annotated directly: confidence 1, TIGA (10):
- SLC39A7 (solute carrier family 39 member 7)
- GRIN2A (glutamate ionotropic receptor NMDA type subunit 2A)
- RXRB (retinoid X receptor beta)
- RING1 (ring finger protein 1)
- LZTS1 (leucine zipper tumor suppressor 1)
- HLA-B (major histocompatibility complex, class I, B)
- HLA-DRB1 (major histocompatibility complex, class II, DR beta 1)
- CDK14 (cyclin dependent kinase 14)
- HSD17B8 (hydroxysteroid 17-beta dehydrogenase 8)
- HLA-C (major histocompatibility complex, class I, C)

Identifier: DOID:2043
Synonyms: hepatitis B infection; hepatitis B virus infection
Parent terms: is a Hepadnaviridae Infections; is a Human Viral Hepatitis
